# Tead2 (TEA domain family member 2)

Organism: Mus musculus
Source: RegNetwork

Targets (3):
Yap1, Mpdz, Wwtr1
